Organism: Homo sapiens
Source: MSigDB 2026.2.Hs, GO biological process

Members (11):
ANXA2, ATP6AP1, FBN1, FBXW7, FOXP1, LILRB1, LTF, NOTCH2, P2RX5, SIGLEC15, TYROBP

Gene list: GOBP_BONE_CELL_DEVELOPMENT
bone cell development
Exact source: GO:0098751
